Solanum pennellii: curated Gene Ontology annotations
Source: UniProt-GOA
Evidence codes: ISS sequence or structural similarity

2-isopropylmalate synthase activity (molecular function, GO:0003852)
- IPMSA (2-isopropylmalate synthase A): enables, ISS
- IPMSB (2-isopropylmalate synthase B): enables, ISS
